neural tissue regeneration
Canis lupus familiaris, Gene Ontology annotations

The regrowth of neural tissue following its loss or destruction.

Identifier: GO:0097719
Parent terms: is a tissue regeneration
Aspect: biological process
Evidence codes: IEA electronic annotation

Genes annotated directly (1):
- VPS54 (VPS54 subunit of GARP complex): involved in, IEA
